Gene list: HS683
Species: Homo sapiens
Database: Harmonizome dataset CCLE Cell Line Gene Mutation Profiles
Description: Human brain glioma cell line. Hs 683 was isolated from explant cultures of a glioma taken from the left temporal lobe of a 76 year old male Caucasian. (BRENDA Tissue and Enzyme Source Ontology, BTO_0002139)
Set type: cell line
Association: gene-cell line associations by mutation of gene in cell line
Measurement: gene mutation by hybrid capture sequencing

Genes (67):
- TTBK2 (tau tubulin kinase 2)
- RIMS2 (regulating synaptic membrane exocytosis 2)
- DACH1 (dachshund family transcription factor 1)
- ERBB2 (erb-b2 receptor tyrosine kinase 2)
- MAP2K1 (mitogen-activated protein kinase kinase 1)
- TEC (tec protein tyrosine kinase)
- GRIA3 (glutamate ionotropic receptor AMPA type subunit 3)
- NFIA (nuclear factor I A)
- CNTN6 (contactin 6)
- MAF (MAF bZIP transcription factor)
- TRIM36 (tripartite motif containing 36)
- FLI1 (Fli-1 proto-oncogene, ETS transcription factor)
- PRKD3 (protein kinase D3)
- ETV1 (ETS variant transcription factor 1)
- SLC29A1 (solute carrier family 29 member 1 (Augustine blood group))
- ADAM17 (ADAM metallopeptidase domain 17)
- PRKDC (protein kinase, DNA-activated, catalytic subunit)
- ADAM28 (ADAM metallopeptidase domain 28)
- MTMR11 (myotubularin related protein 11)
- FBN2 (fibrillin 2)
- GUCY2C (guanylate cyclase 2C)
- ADGRG4 (adhesion G protein-coupled receptor G4)
- HSP90B1 (heat shock protein 90 beta family member 1)
- DGKG (diacylglycerol kinase gamma)
- RECQL4 (RecQ like helicase 4)
- ILK (integrin linked kinase)
- NPM1 (nucleophosmin 1)
- AKAP12 (A-kinase anchoring protein 12)
- NCAM1 (neural cell adhesion molecule 1)
- ETV5 (ETS variant transcription factor 5)
- MTOR (mechanistic target of rapamycin kinase)
- EDN1 (endothelin 1)
- TCF21 (transcription factor 21)
- MAP3K4 (mitogen-activated protein kinase kinase kinase 4)
- NR1H2 (nuclear receptor subfamily 1 group H member 2)
- STK31 (serine/threonine kinase 31)
- MAML3 (mastermind like transcriptional coactivator 3)
- CEP43 (centrosomal protein 43)
- FLT1 (fms related receptor tyrosine kinase 1)
- PHF3 (PHD finger protein 3)
- RARG (retinoic acid receptor gamma)
- CLTCL1 (clathrin heavy chain like 1)
- FMN2 (formin 2)
- AURKC (aurora kinase C)
- TRIM33 (tripartite motif containing 33)
- MAML2 (mastermind like transcriptional coactivator 2)
- MAP3K1 (mitogen-activated protein kinase kinase kinase 1)
- TP53 (tumor protein p53)
- MAP3K14 (mitogen-activated protein kinase kinase kinase 14)
- CTBP2 (C-terminal binding protein 2)
- EP300 (EP300 lysine acetyltransferase)
- CXCL12 (C-X-C motif chemokine ligand 12)
- MAST2 (microtubule associated serine/threonine kinase 2)
- CDK11B (cyclin dependent kinase 11B)
- ACACA (acetyl-CoA carboxylase alpha)
- IL1R1 (interleukin 1 receptor type 1)
- ALPK2 (alpha kinase 2)
- TMEM123 (transmembrane protein 123)
- FN1 (fibronectin 1)
- INSRR (insulin receptor related receptor)
- VEGFC (vascular endothelial growth factor C)
- CREB3L2 (cAMP responsive element binding protein 3 like 2)
- EGFR (epidermal growth factor receptor)
- MECOM (MDS1 and EVI1 complex locus)
- ERCC5 (ERCC excision repair 5, endonuclease)
- KAT6B (lysine acetyltransferase 6B)
- TOP2A (DNA topoisomerase II alpha)
